GO term: membrane raft assembly
Species: Rattus norvegicus
Database: Gene Ontology annotations
Description: The aggregation, arrangement and bonding together of a set of components to form a membrane raft, a small (10-200 nm), heterogeneous, highly dynamic, sterol- and sphingolipid-enriched membrane domains that compartmentalizes cellular processes.
Identifier: GO:0001765
Synonyms: lipid raft assembly
Parent terms: is a membrane raft organization; is a membrane assembly
Child terms with annotated genes: plasma membrane raft assembly (11)
Aspect: biological process
Evidence codes: IEA electronic annotation; ISO sequence orthology; ISS sequence or structural similarity

Genes annotated directly (5):
- Anxa2 (annexin A2): involved in, ISO
- Emp2 (epithelial membrane protein 2): involved in, ISS; ISO
- Lrch4 (leucine rich repeats and calponin homology domain containing 4): involved in, IEA; ISO
- Rftn1 (raftlin lipid raft linker 1): involved in, ISO
- S100a10 (S100 calcium binding protein A10): involved in, ISO

Further genes annotated to more specific terms (10):
Cav1, Cav2, Cav3, Col6a1, Flot1, Ilk, Iqgap1, Mir138-1, Mir138-2, Pacsin2
